# CHEBI:18224

Organism: Homo sapiens
Source: DSigDB
Evidence: PubChem bioassay activity

Targets (1):
- NFE2L2 (NFE2 like bZIP transcription factor 2): Potency 30.6379 uM; Ratio Potency (uM) 30.6379 uM
